microRNA set: Neovascularization, Pathologic
Species: Homo sapiens
Database: miEAA, HMDD precursor

microRNAs (1):
hsa-mir-126
